# neuron projection terminus

Organism: Homo sapiens
Source: Harmonizome dataset COMPARTMENTS Curated Protein Localization Evidence Scores
Set type: cellular component
Association: protein-cellular component associations by integrating evidence from manual literature curation
Measurement: association by literature curation

The specialized, terminal region of a neuron projection such as an axon or a dendrite. (Gene Ontology, GO_0044306)

Genes (78):
- SLC32A1 (solute carrier family 32 member 1)
- CABP4 (calcium binding protein 4)
- RAB5A (RAB5A, member RAS oncogene family)
- GPER1 (G protein-coupled estrogen receptor 1)
- AAK1 (AP2 associated kinase 1)
- MME (membrane metalloendopeptidase)
- GRIK3 (glutamate ionotropic receptor kainate type subunit 3)
- LRRK2 (leucine rich repeat kinase 2)
- CRHBP (corticotropin releasing hormone binding protein)
- PACSIN1 (protein kinase C and casein kinase substrate in neurons 1)
- DLG4 (discs large MAGUK scaffold protein 4)
- DIXDC1 (DIX domain containing 1)
- TBC1D24 (TBC1 domain family member 24)
- VTI1A (vesicle transport through interaction with t-SNAREs 1A)
- UNC13B (unc-13 homolog B)
- GRIN1 (glutamate ionotropic receptor NMDA type subunit 1)
- MACO1 (macoilin 1)
- VAMP2 (vesicle associated membrane protein 2)
- GHRH (growth hormone releasing hormone)
- RAB3A (RAB3A, member RAS oncogene family)
- CAD (carbamoyl-phosphate synthetase 2, aspartate transcarbamylase, and dihydroorotase)
- KCNIP3 (potassium voltage-gated channel interacting protein 3)
- BSN (bassoon presynaptic cytomatrix protein)
- CDH8 (cadherin 8)
- OPRD1 (opioid receptor delta 1)
- AP3D1 (adaptor related protein complex 3 subunit delta 1)
- UCN3 (urocortin 3)
- SEPTIN6 (septin 6)
- CDH1 (cadherin 1)
- GOT1 (glutamic-oxaloacetic transaminase 1)
- PTPRN2 (protein tyrosine phosphatase receptor type N2)
- CCK (cholecystokinin)
- SLC9A6 (solute carrier family 9 member A6)
- SNCA (synuclein alpha)
- L1CAM (L1 cell adhesion molecule)
- ILK (integrin linked kinase)
- PRSS12 (serine protease 12)
- HCN4 (hyperpolarization activated cyclic nucleotide gated potassium channel 4)
- CALCA (calcitonin related polypeptide alpha)
- KCNC4 (potassium voltage-gated channel subfamily C member 4)
- TANC1 (tetratricopeptide repeat, ankyrin repeat and coiled-coil containing 1)
- NTRK2 (neurotrophic receptor tyrosine kinase 2)
- NPFF (neuropeptide FF-amide peptide precursor)
- UCN (urocortin)
- SEPTIN5 (septin 5)
- OXT (oxytocin/neurophysin I prepropeptide)
- NMU (neuromedin U)
- ITGA2 (integrin subunit alpha 2)
- P2RX4 (purinergic receptor P2X 4)
- P2RX2 (purinergic receptor P2X 2)
- P2RX3 (purinergic receptor P2X 3)
- SNCB (synuclein beta)
- SNCG (synuclein gamma)
- TH (tyrosine hydroxylase)
- EPHA4 (EPH receptor A4)
- GLUL (glutamate-ammonia ligase)
- PFN2 (profilin 2)
- MOB2 (MOB kinase activator 2)
- CNGB1 (cyclic nucleotide gated channel subunit beta 1)
- SYP (synaptophysin)
- ADRA2C (adrenoceptor alpha 2C)
- DRD4 (dopamine receptor D4)
- DRD2 (dopamine receptor D2)
- ADCYAP1 (adenylate cyclase activating polypeptide 1)
- GRM4 (glutamate metabotropic receptor 4)
- OPHN1 (oligophrenin 1)
- GRIK5 (glutamate ionotropic receptor kainate type subunit 5)
- GRIK4 (glutamate ionotropic receptor kainate type subunit 4)
- ATP6V0D1 (ATPase H+ transporting V0 subunit d1)
- AQP1 (aquaporin 1 (Colton blood group))
- FSTL3 (follistatin like 3)
- CHRM1 (cholinergic receptor muscarinic 1)
- CHRM3 (cholinergic receptor muscarinic 3)
- KCNC3 (potassium voltage-gated channel subfamily C member 3)
- BIN1 (bridging integrator 1)
- RGS10 (regulator of G protein signaling 10)
- ADORA1 (adenosine A1 receptor)
- SLC18A2 (solute carrier family 18 member A2)
